microRNA: cfa-miR-8827
Species: Canis lupus familiaris
Database: miRDB v6.0
Method: targets predicted by MirTarget, scored from 50 to 100; a score above 80 is most likely real

Predicted targets, score 80 to 90 (49):
OSBPL11 UNC5C PRSS23 ASH1L ZNF550 CD274 SLC25A20 CBX6 RASSF1 ABL2 KCNJ10 CHFR KIAA0513 AP3S1 BLTP3A PURG FUCA1 TASOR NLGN1 FAM168A PEG3 KCNQ5 CHST3 UBR2 TFE3
RIMS4 PRKD3 SP6 MBNL2 ZFP36L2 TMEM120A HIPK1 NEGR1 PRKAG1 CYP26B1 MIGA1 SCG5 VTI1A EPB41L1 C6H16orf82 ERG CLASP1 HECA NXPH3 SRSF1 ELOVL6 NEK9 API5 UBN2

Predicted targets, score 90 to 100 (25):
ALKBH8, AMZ1, ATAD1, ATP2B4, B4GALNT3, C6H16orf90, CNBP, CNOT8, DNAL4, EID1, GLIS3, GRM7, HEYL, MAP3K14, NUFIP2, PIGR, PLSCR5, RFC1, RUSC2, SKA3, SMG6, SOX6, SP1, TAF4B, ZNF831

Transcript models since retired from RefSeq, score 80 or more (164):
XM_850386, XM_005633529, XM_014107593, XM_005626743, XM_014122694, XM_014107022, XM_538412, XM_005618995, XM_014118544, XM_014122701, XM_014117840, XM_014121400, XM_014122691, XM_014118548, XM_546342, XM_003639961, XM_005631702, XM_005624365, XM_014116430, XM_014107243, XM_014122679, XM_014116631, XM_014110282, XM_014121681, XM_005636771,
XM_005640898, XM_014118546, XM_014112701, XM_005640158, XM_005615923, XM_014107480, XM_005639928, XM_014107032, XM_005641011, XM_014122695, XM_014122678, XM_014107248, XM_014122688, XM_014122682, XM_014111261, XM_005618727, XM_005621638, XM_014107021, XM_005630632, XM_014112920, XM_014122692, XM_014122693, XM_014115336, XM_005633528, XM_014110384,
XM_014118376, XM_014122680, XM_014116746, XM_005626991, XM_014111160, XM_014117821, XM_844084, XM_014122698, XM_014122700, XM_014117921, XM_014117109, XM_014107027, XM_005620979, XM_014110383, XM_005630339, XM_014107031, XM_014107242, XM_014107024, XM_005630630, XM_005615935, XM_005632023, XM_014116843, XM_014122686, XM_014113280, XM_005641014,
XM_005616083, XM_005615922, XM_014122689, XM_014118383, XM_005630629, XM_014116444, XM_005615931, XM_014112921, XM_014108394, XM_014118109, XM_005636065, XM_014114697, XM_014107028, XM_014107245, XM_005629889, XM_014122696, XM_005615933, XM_014116869, XM_014108421, XM_014108393, XM_005624271, XM_014114023, XM_014107249, XM_005626744, XM_014118538,
XM_014107019, XM_014122690, XM_005615932, XM_005620294, XM_005633526, XM_014111339, XM_005636120, XM_005636119, XM_014118542, XM_005615934, XM_014118547, XM_014118540, XM_005640744, XM_005615928, XM_014107998, XM_014113451, XM_005615937, XM_014107020, XM_005619378, XM_014107030, XM_014122570, XM_014118541, XM_005642093, XM_014120981, XM_014107476,
XM_005633525, XM_014107023, XM_014110385, XM_014113527, XM_014116443, XM_005615936, XM_005618296, XM_849916, XM_014115338, XM_014107025, XM_014107244, XM_014118543, XM_547161, XM_014110458, XM_005641012, XM_014107246, XM_005616245, XM_014107029, XM_005630631, XM_014120874, XM_014109342, XM_014107247, XM_005632022, XM_005632025, XM_014110788,
XM_005635060, XM_014122621, XM_014118536, XM_005630572, XM_005633698, XM_014122685, XM_014116847, XM_014116842, XM_014122699, XM_014122687, XM_014107033, XM_014117387, XM_005619379, XM_014122697
